familial partial lipodystrophy
Xenopus laevis, Alliance of Genome Resources disease annotations

A partial lipodystrophy characterized by abnormal subcutaneous adipose tissue distribution beginning in late childhood or early adult life.

Identifier: DOID:0050440
Synonyms: familial partial lipodystrophies; Koberling Dunnigan Syndrome; reverse partial lipodystrophies; reverse partial lipodystrophy
Parent terms: is a partial lipodystrophy
Child terms with annotated genes: familial partial lipodystrophy type 2 (2); familial partial lipodystrophy type 5 (2); familial partial lipodystrophy type 4 (1); familial partial lipodystrophy type 6 (2); familial partial lipodystrophy type 1 (2)
Evidence codes: IEA electronic annotation

Associated genes (7):
- adra2a.L (adrenoceptor alpha 2A L homeolog): implicated via orthology, IEA based on ADRA2A (Hsa)
- adra2a.S (adrenoceptor alpha 2A S homeolog): implicated via orthology, IEA based on ADRA2A (Hsa)
- cav1.L (caveolin 1 L homeolog): implicated via orthology, IEA based on CAV1 (Hsa)
- cav1.S (caveolin 1 S homeolog): implicated via orthology, IEA based on CAV1 (Hsa)
- lmna.L (lamin A/C L homeolog): implicated via orthology, IEA based on LMNA (Hsa)
- lmna.S (lamin A/C S homeolog): implicated via orthology, IEA based on LMNA (Hsa)
- plaat3.L (phospholipase A and acyltransferase 3 L homeolog): implicated via orthology, IEA based on PLAAT3 (Hsa)

Further genes annotated to more specific terms (7):
- lipe.L (lipase, hormone-sensitive L homeolog)
- notch3.S (notch 3 S homeolog)
- lipe.S (lipase, hormone-sensitive S homeolog)
- cidec.L (cell death inducing DFFA like effector c L homeolog)
- plin1.L (perilipin 1 L homeolog)
- notch3.L (notch 3 L homeolog)
- cidec.S (cell death inducing DFFA like effector c S homeolog)
